# sulfuric ester hydrolase activity

Organism: Homo sapiens
Source: Harmonizome dataset GO Molecular Function Annotations 2025
Set type: molecular function
Association: gene-molecular function associations from curated gene annotations
Measurement: association by literature curation

Catalysis of the reaction: RSO-R' + H2O = RSOOH + R'H. This reaction is the hydrolysis of any sulfuric ester bond, any ester formed from sulfuric acid, O=SO(OH)2. (Gene Ontology, GO_0008484)

Genes (16):
ARSG, ARSH, ARSA, ARSJ, STS, ARSI, GNS, GALNS, ANKRD44, IDS, ARSL, SULF2, ARSF, ARSD, SULF1, ARSK

Link: http://amigo.geneontology.org/amigo/term/GO:0008484
